# Infantile Severe Myoclonic Epilepsy

Organism: Homo sapiens
Source: DisGeNET, curated associations
Class: Disease or Syndrome

Associated genes (13):
- SCN1A (sodium voltage-gated channel alpha subunit 1): score 0.90; CLINGEN, CTD, GENOMICS_ENGLAND, ORPHANET; 17 papers
- SCN9A (sodium voltage-gated channel alpha subunit 9): score 0.57; CTD, ORPHANET; 4 papers
- STXBP1 (syntaxin binding protein 1): score 0.53; CTD, ORPHANET; 2 papers
- GABRG2 (gamma-aminobutyric acid type A receptor subunit gamma2): score 0.40; ORPHANET; 3 papers
- SCN1B (sodium voltage-gated channel beta subunit 1): score 0.40; ORPHANET; 4 papers
- SCN2A (sodium voltage-gated channel alpha subunit 2): score 0.40; ORPHANET; 1 papers
- PCDH19 (protocadherin 19): score 0.40; ORPHANET; 5 papers
- GABRA1 (gamma-aminobutyric acid type A receptor subunit alpha1): score 0.33; ORPHANET; 1 papers
- PMP22 (peripheral myelin protein 22): score 0.30; CTD; 1 papers
- POMC (proopiomelanocortin): score 0.30; CTD; 1 papers
- RAPGEF2 (Rap guanine nucleotide exchange factor 2): score 0.30; CTD; 1 papers
- TNRC6A (trinucleotide repeat containing adaptor 6A): score 0.30; CTD; 1 papers
- SAMD12 (sterile alpha motif domain containing 12): score 0.30; CTD; 1 papers

UMLS: C0751122
